long-chain fatty acid-CoA ligase activity
Homo sapiens, Gene Ontology annotations

Catalysis of the reaction: a long-chain fatty acid + ATP + CoA = a long-chain fatty acyl-CoA + AMP + diphosphate. A long-chain fatty acid has an aliphatic tail containing 13 to 22 carbons.

Identifier: GO:0004467
Synonyms: long-chain acyl-CoA synthetase activity; long-chain-fatty-acid-CoA ligase activity; long-chain-fatty-acyl-CoA synthetase activity
Parent terms: is a fatty acid-CoA ligase activity
Child terms with annotated genes: arachidonate-CoA ligase activity (11); palmitoyl-CoA ligase activity (3); oleoyl-CoA ligase activity (4)
Aspect: molecular function
Evidence codes: EXP inferred from experiment; IBA biological aspect of ancestor; IDA direct assay; IEA electronic annotation; IMP mutant phenotype; ISS sequence or structural similarity; NAS non-traceable author statement; TAS traceable author statement

Genes annotated directly (15):
- ACSM1 (acyl-CoA synthetase medium chain family member 1): enables, IDA PMID:11470804; IEA
- SLC27A4 (solute carrier family 27 member 4): enables, IDA PMID:22022213; IEA
- SLC27A2 (solute carrier family 27 member 2): enables, IDA PMID:10198260; IDA PMID:10749848; IDA PMID:22022213; TAS; 2 more
- SLC27A3 (solute carrier family 27 member 3): enables, IDA PMID:23936004; IEA; IBA
- ACSBG1 (acyl-CoA synthetase bubblegum family member 1): enables, IDA PMID:10954726; IDA PMID:24269233; IEA; IBA
- SLC27A5 (solute carrier family 27 member 5): enables, TAS; IEA; IBA
- ACSL4 (acyl-CoA synthetase long chain family member 4): enables, IDA PMID:10669417; EXP PMID:11889465; EXP PMID:12525535; EXP PMID:21242590; 10 more
- SLC27A6 (solute carrier family 27 member 6): enables, TAS PMID:10471116; IEA; IBA
- ACSL1 (acyl-CoA synthetase long chain family member 1): enables, IDA (has input palmitoyl-CoA; has input oleoyl-CoA) PMID:21242590; IDA PMID:22022213; EXP PMID:22633490; IDA PMID:24269233; 2 more
- SLC27A1 (solute carrier family 27 member 1): enables, IEA; ISS
- ACSF2 (acyl-CoA synthetase family member 2): enables, TAS
- ACSBG2 (acyl-CoA synthetase bubblegum family member 2): enables, IDA PMID:16371355; IDA PMID:16762313; IEA; IBA
- ACSL6 (acyl-CoA synthetase long chain family member 6): enables, NAS PMID:10548543; IDA (has input oleic acid) PMID:20429931; IMP PMID:22633490; IDA PMID:24269233; 2 more
- ACSL5 (acyl-CoA synthetase long chain family member 5): enables, EXP PMID:17681178; IDA (part of intestinal mucosa) PMID:17681178; IMP PMID:22633490; IDA PMID:24269233; 2 more
- ACSL3 (acyl-CoA synthetase long chain family member 3): enables, IMP (occurs in placenta) PMID:20219900; IMP PMID:22633490; TAS; IEA; 2 more
